cerebellar molecular layer formation
Mus musculus, Gene Ontology annotations

The process that gives rise to the cerebellar molecular layer. This process pertains to the initial formation of a structure from unspecified parts. The molecular layer is the outermost layer of the cerebellar cortex. It contains the parallel fibers of the granule cells, interneurons such as stellate and basket cells, and the dendrites of the underlying Purkinje cells.

Identifier: GO:0021688
Parent terms: is a anatomical structure formation involved in morphogenesis; part of cerebellar molecular layer morphogenesis; part of cerebellar cortex formation
Aspect: biological process
Evidence codes: IMP mutant phenotype

Genes annotated directly (1):
- Dll1 (delta like canonical Notch ligand 1): involved in, IMP PMID:23688253
